Organism: Mus musculus
Source: Gene Ontology annotations
Aspect: molecular function
Evidence codes: IEA electronic annotation; ISO sequence orthology

Genes annotated directly (2):
- Mcm8 (minichromosome maintenance 8 homologous recombination repair factor): enables, IEA; ISO
- Mcm9 (minichromosome maintenance 9 homologous recombination repair factor): enables, IEA; ISO

GO term: MutSbeta complex binding
Binding to a MutSbeta mismatch repair complex.
Identifier: GO:0032408
Parent terms: is a mismatch repair complex binding
